# PD226950

Organism: Homo sapiens
Source: Probes & Drugs

Targets (6):
- CYP3A4 (cytochrome P450 family 3 subfamily A member 4): biochemical pActivity 5.1
- CYP2C9 (cytochrome P450 family 2 subfamily C member 9): biochemical pActivity 5.5
- ALDH1A1 (aldehyde dehydrogenase 1 family member A1): biochemical pActivity 4.75
- CYP2C19 (cytochrome P450 family 2 subfamily C member 19): biochemical pActivity 4.8
- MAPT (microtubule associated protein tau): biochemical pActivity 4.9
- NPSR1 (neuropeptide S receptor 1): biochemical pActivity 4.9
